RAD51 human tf ARCHS4 coexpression
Homo sapiens, Enrichr library ARCHS4 TFs Coexp

Set type: genes whose expression correlates most with the named gene across public RNA-seq samples
Resource: http://amp.pharm.mssm.edu/archs4

Genes (299):
ACP1, ACTL6A, ANAPC11, APEX1, ARHGAP11A, ATAD5, ATIC, ATP5MC1, AUNIP, AURKB, BANF1, BIRC5, BRCA1, BRIX1, BUB1, BUB1B, C1QBP, CACYBP, CBR3, CCNA2, CCNB1, CCNE1, CCNE2, CCNF, CCT2,
CCT3, CCT4, CCT5, CCT7, CCT8, CDC123, CDC20, CDC25A, CDC45, CDC6, CDCA2, CDCA3, CDCA4, CDCA5, CDCA7, CDCA7L, CDCA8, CDK2, CDKN3, CDT1, CENPH, CENPM, CENPN, CENPO, CENPU,
CEP85, CHAF1A, CHAF1B, CHEK1, CKS1B, CLSPN, CSE1L, CSTF2, CTD-2116N17.1, CTPS1, DCTPP1, DDIAS, DDX39A, DEPDC1B, DHFR, DHFRP1, DIAPH3, DKC1, DNAJC8, DNAJC9, DRG1, DSCC1, DSN1, DTL, DTYMK,
DUT, E2F8, EBNA1BP2, EEF1E1, EIF4A3, EIF4EBP1, ERCC6L, ESCO2, EXO1, EXOSC8, EXOSC9, EZH2, FABP5P1, FANCI, FBXO5, FEN1P1, GART, GGCT, GINS1, GINS2, GINS3, GMNN, GPATCH4, GRWD1, H2AZ1,
HAT1, HAUS1, HAUS8, HELLS, HIRIP3, HJURP, HMGB1, HMGB2, HMGN2, HMMR, HNRNPAB, HNRNPF, HPDL, HSPD1, ILF2, KHDC1L, KIF11, KIF15, KIF22, KIF23, KIF2C, KIF4A, LDHB, LIG1, LSM3,
LSM4, LYAR, MAD2L1, MAD2L2, MASTL, MCM10, MCM2, MCM3, MCM4, MCM5, MCM6, MCM7, MELK, METTL13, MGME1, MIS18A, MND1, MRPL11, MRPL13, MRPL37, MRTO4, MSH2, MSH6, MTFR2, MTHFD1,
MYBL2, NASP, NCAPG, NCAPG2, NCAPH, NDUFV2, NHP2, NIFK, NIP7, NME1, NOB1, NOLC1, NOP16, NOP58, NPM1, NUDC, NUDT1, NUDT15, NUF2, NUSAP1, OIP5, ORC1, PA2G4, PAICS, PAK1IP1,
PARP1, PBK, PCLAF, PCNA, PDCL3, PHB1, PKMYT1, PLK1, PLK4, POC1A, POLA1, POLA2, POLD1, POLD3, POLQ, POLR2D, POLR3K, POP7, PPIA, PPIH, PPIL1, PRDX1, PRIM1, PSMA2, PSMA4,
PSMA6, PSMA7, PSMB2, PSMB6, PSMC3, PSMC3IP, PSMD14, PSMG1, PTMA, PUM3, RAD51AP1, RAD54L, RAN, RANBP1, RBBP8, RBL1, RCC1, RCL1, RFC1, RFC2, RFC3, RFC4, RFC5, RFWD3, RMI2,
RNASEH2A, RNPS1, RPA1, RPA2, RPA3, RPL39L, RPP40, RRM1, RRM2, RSL1D1, RTRAF, RUVBL1, SAAL1, SAE1, SGO1, SHCBP1, SIVA1, SKA3, SLBP, SLC25A5, SLC29A1, SMC2, SMC4, SNRNP25, SNRPA,
SNRPA1, SNRPB, SNRPC, SNRPD1, SNRPD2, SNRPD3, SNRPF, SNRPG, SNU13, SPAG5, SPC24, SRSF7, SSB, SSBP1, STOML2, STRA13, SUPT16H, TCF19, TCOF1, TEX30, TIMCC, TIMELESS, TIMM10, TIMM8A, TIPIN,
TK1, TMEM97, TMPO, TOMM5, TPI1, TPX2, TRAIP, TRIP13, TSFM, TUBA1B, TYMS, UBE2C, UBE2L3, UBE2T, UBR7, UNG, USP1, VRK1, WDHD1, WDR76, XRCC5, XRCC6, YARS1, ZWINT
